Set: HNF4A
Species: Homo sapiens
Database: Harmonizome dataset Pathway Commons Protein-Protein Interactions
Description: hepatocyte nuclear factor 4, alpha. The protein encoded by this gene is a nuclear transcription factor which binds DNA as a homodimer. The encoded protein controls the expression of several genes, including hepatocyte nuclear factor 1 alpha, a transcription factor which regulates the expression of several hepatic genes. This gene may play a role in development of the liver, kidney, and intestines. Mutations in this gene have been associated with monogenic autosomal dominant non-insulin-dependent diabetes mellitus type I. Alternative splicing of this gene results in multiple transcript variants encoding several different isoforms. [provided by RefSeq, Apr 2012] (NCBI Entrez Gene Database, 3172)
Link: http://www.ncbi.nlm.nih.gov/gene/3172
Set type: interacting protein
Association: protein-protein associations from low-throughput or high-throughput protein-protein interaction data
Measurement: association by data aggregation

Genes (2581):
A1BG, A1CF, AAMDC, AAMP, AAR2, AASS, AATF, ABCA6, ABCB10, ABCB11, ABCB8, ABCB9, ABCC2, ABCC3, ABCC5, ABCC6, ABCE1, ABCF1, ABCF3, ABCG1, ABCG8, ABHD10, ABHD17B, ABHD6, ABLIM1,
ABT1, ACAA2, ACAD8, ACADSB, ACADVL, ACBD6, ACCS, ACD, ACIN1, ACLY, ACO2, ACOT13, ACOT9, ACOX1, ACOX3, ACP2, ACP6, ACSS3, ACTA2, ACTN1, ACTR1A, ACTR3, ACTR5, ACVR1, ACY1,
ACY3, ADAT1, ADCY10, ADCY7, ADD2, ADD3, ADGRB2, ADH1B, ADH6, ADIPOR1, ADO, ADPRH, ADPRHL1, ADRB2, ADSS2, AFG2B, AFTPH, AGA, AGPAT1, AGT, AGTPBP1, AGXT2, AHSA1, AHSG, AIMP1,
AIMP2, AIP, AIRIM, AJUBA, AK2, AKAP13, AKAP8, AKAP8L, AKIRIN2, AKR1B1, AKR1C2, AKR1C3, AKR1C4, AKT1, ALCAM, ALDH1A1, ALDH1L1, ALDH2, ALDH3A1, ALDH3B1, ALDH5A1, ALDH8A1, ALDOC, ALG2, ALG3,
ALG8, ALKBH1, ALKBH6, ALKBH7, ALS2, ALYREF, AMACR, AMBP, AMOT, AMT, ANAPC10, ANAPC15, ANG, ANKHD1, ANKRA2, ANKRD13C, ANKRD49, ANKZF1, ANP32B, ANPEP, ANXA5, ANXA6, ANXA9, AP1M1, AP2A1,
AP2B1, AP2M1, AP2S1, AP3B1, AP3M1, AP4B1, APBB1IP, APBB3, APC, APCS, APEH, APEX1, APH1A, API5, APIP, APOA1, APOA2, APOA5, APOB, APOC2, APOC3, APOH, APOM, AQP3, AQP6,
AQP9, AR, AREL1, ARFGAP1, ARFGEF1, ARFIP2, ARG2, ARHGAP11A, ARHGEF39, ARL1, ARL17A, ARL4C, ARL5A, ARL6, ARL6IP4, ARMC1, ARMC6, ARMC8, ARPC5, ARRB1, AS3MT, ASB3, ASB7, ASCC3, ASF1A,
ASF1B, ASGR1, ASGR2, ASPH, ATAD5, ATAT1, ATF2, ATF4, ATF6, ATF6B, ATF7, ATG3, ATG4C, ATG4D, ATG9A, ATIC, ATM, ATP10A, ATP5F1B, ATP5F1C, ATP5MC3, ATP5MF, ATP5MK, ATP5PB, ATP6V0C,
ATP6V0D1, ATP6V1D, ATP6V1E1, ATP6V1F, ATP6V1G1, ATP6V1H, ATP7B, ATXN2, AUP1, AVPI1, AXIN1, AZI2, B3GAT1, B3GNT1, B9D2, BABAM1, BACE1, BAD, BAG4, BAG6, BAMBI, BARD1, BAZ1A, BAZ1B, BCAR1,
BCAT2, BCCIP, BCKDHA, BCL2L1, BCL6, BCLAF1, BCO2, BCS1L, BET1, BHMT, BIRC6, BKGD, BLOC1S1, BLOC1S6, BLZF1, BMI1, BMP2K, BMP5, BNC1, BNIP1, BOLA1, BORCS6, BPGM, BPHL, BPIFB2,
BRAP, BRCA1, BRD4, BRD8, BRF2, BRIP1, BRIX1, BRMS1L, BSDC1, BST1, BTD, BTF3, BTG1, BTN2A1, BTRC, BUB1B, BUB3, BUD23, BUD31, BYSL, C11ORF48, C11orf52, C11orf58, C11orf68, C11orf71,
C14orf119, C18ORF21, C19orf44, C1D, C1S, C2, C22orf23, C2orf42, C3, C4A, C4BPA, C5orf22, C8B, C8G, CACNA2D2, CACYBP, CAMK2D, CAP1, CAPRIN1, CAPZA2, CARD19, CASP2, CASP6, CASS4, CATSPER1,
CAV1, CBLL1, CBR4, CBS, CBX3, CBX5, CCAR1, CCDC124, CCDC170, CCDC25, CCDC34, CCDC47, CCDC59, CCDC82, CCDC90B, CCDC93, CCL14, CCL15, CCL16, CCNE1, CCNG1, CCNG2, CCNH, CCNL1, CCNT1,
CCP110, CCT2, CCT3, CCT4, CCT5, CCT6A, CCT6B, CCT7, CCT8, CD1D, CD46, CD55, CD68, CDA, CDC123, CDC14A, CDC23, CDC25A, CDC37L1, CDC42BPB, CDC42EP3, CDC45, CDC50A, CDC5L, CDC6,
CDCA5, CDCA7L, CDCA8, CDH1, CDHR1, CDIPT, CDK12, CDK2, CDK2AP2, CDK5, CDK5RAP3, CDK8, CDKAL1, CDKL3, CDKN1A, CDKN1B, CDSN, CEACAM1, CEBPA, CEBPB, CENPO, CEP19, CEP250, CEP290, CEP57,
CEP85, CEP95, CES2, CETN2, CETN3, CFAP298, CFAP68, CFB, CFHR2, CFL1, CFL2, CHCHD1, CHCHD2, CHCHD3, CHCHD5, CHD1L, CHEK2, CHERP, CHI3L1, CHIC2, CHM, CHMP1B, CHMP4A, CHP1, CHRNB2,
CHST9, CIAO1, CIAO2A, CIAPIN1, CIRBP, CIRSR, CISD1, CISH, CITED2, CKAP5, CKS2, CLCN3, CLCN6, CLCNKA, CLDN2, CLDN3, CLDND1, CLPB, CLPTM1, CLPX, CLTA, CLTCL1, CLXN, CLYBL, CMC2,
CMSS1, CNBP, CNFN, CNOT11, CNOT2, CNOT3, CNOT4, CNOT9, CNP, COA1, COA4, COASY, COMMD4, COMMD5, COMMD9, COPB1, COPB2, COPS5, COPS7A, COPS7B, COPS8, COPZ1, COQ10B, COQ3, COQ4,
COQ5, COQ6, COQ8A, CORO1B, COX11, COX14, COX7A2, COX7A2L, COX7C, COX8A, COXFA4, CPA2, CPB2, CPED1, CPSF1, CPSF2, CPSF6, CPSF7, CPT1B, CPT2, CRADD, CREB5, CREBBP, CREBL2, CRIPT,
CRKL, CROT, CRP, CRY1, CRYZ, CRYZL1, CS, CSDE1, CSK, CSNK2A1, CSNK2B, CSTF1, CSTF2T, CSTF3, CTAG1A, CTDNEP1, CTDSPL2, CTNNA1, CTNNB1, CTNNBL1, CTNND1, CTSA, CTSZ, CUL2, CUTA,
CUTC, CWC15, CWC25, CWC27, CWF19L1, CXCL3, CXXC1, CYB561D2, CYB5A, CYB5B, CYB5R4, CYLD, CYP1A2, CYP1B1, CYP21A2, CYP2B6, CYP2C8, CYP2D6, CYP2E1, CYP2J2, CYP2R1, CYP3A43, CYP3A5, CYP4F11, CYP4F2,
CYP4F3, CYP51A1, CYP8B1, CYTH2, CZIB, DACH2, DAD1, DAG1, DARS1, DAZAP1, DBI, DBP, DBR1, DBT, DCAF11, DCAF13, DCAF8, DCK, DCLRE1B, DCLRE1C, DCPH1, DCTN4, DCTN5, DDI2, DDIT4,
DDOST, DDX1, DDX10, DDX17, DDX18, DDX21, DDX23, DDX25, DDX27, DDX28, DDX39B, DDX3X, DDX41, DDX42, DDX46, DDX47, DDX49, DDX5, DDX54, DDX55, DDX56, DDX6, DEDD, DEDD2, DELE1,
DENND1A, DEPDC5, DEPP1, DERL1, DGKD, DGUOK, DHDDS, DHRS2, DHRS4, DHRS7B, DHX15, DHX16, DHX35, DHX38, DHX8, DHX9, DIABLO, DIRAS3, DIS3, DKC1, DLG4, DLST, DMAC2L, DMAP1, DMC1,
DMP1, DNAAF11, DNAH1, DNAJA2, DNAJA3, DNAJB11, DNAJB12, DNAJB4, DNAJB9, DNAJC14, DNAJC17, DNAJC28, DNAJC30, DNAJC9, DNAL1, DNPH1, DPAGT1, DPF3, DPH2, DPH5, DPH6, DPM1, DPM2, DPY30, DRG1,
DSN1, DTL, DTWD1, DTX3L, DUS3L, DUSP11, DUSP19, DUSP23, DUSP3, DUSP6, DYNC1LI1, DYNC2I2, DYNC2LI1, DYRK1B, DZANK1, E2F4, E2F5, EAF1, ECD, ECI2, EDEM3, EED, EEF1B2, EEF1E1, EFTUD2,
EGLN2, EHD3, EHHADH, EHMT1, EID1, EIF1AD, EIF1AX, EIF1B, EIF2B1, EIF2B4, EIF2S1, EIF2S2, EIF2S3, EIF3A, EIF3B, EIF3C, EIF3D, EIF3E, EIF3F, EIF3I, EIF3K, EIF3L, EIF4A1, EIF4B, EIF4E,
EIF4EBP2, EIF4ENIF1, EIF4G1, EIF4H, EIF5, EIF5B, ELAVL1, ELF3, ELL, ELL3, ELMOD3, ELP2, ELP3, ELP4, ELP5, EMC2, EMC7, EMC9, EMG1, EML4, ENC1, ENTPD7, EPB41L4B, EPHA1, EPHA2,
EPM2AIP1, EPRS1, ERBB3, ERBIN, ERCC5, ERCC6, ERCC8, ERG28, ERGIC2, ERI2, ERLIN1, ERO1A, ERP29, ESF1, ESR1, ESYT1, ETNK2, ETNPPL, EVC, EWSR1, EXO1, EXO5, EXOC1, EXOC4, EXOC5,
EXOSC2, EXOSC4, EXOSC5, EXOSC6, EXT2, F10, F12, F7, F9, FAHD2A, FAIM2, FAM107B, FAM117A, FAM13A, FAM216A, FAM50B, FAM53C, FAM86C1P, FANCF, FARP1, FARSB, FAS, FASTKD2, FBL, FBXL15,
FBXL7, FBXO24, FBXO31, FBXO4, FBXO8, FBXW2, FCAMR, FCF1, FDPS, FDX1, FDXR, FEM1A, FEM1B, FEN1, FETUB, FEZF2, FGF13, FGF7, FH, FHIP1B, FHIT, FHOD1, FIG4, FKBP10, FKBP14,
FKBP3, FKBPL, FLNA, FLOT1, FMR1, FN1, FN3KRP, FNTA, FNTB, FOSL2, FOXJ3, FOXO1, FOXRED1, FRG1, FRK, FSD1L, FSTL3, FTL, FTSJ1, FUBP1, FURIN, FUS, FUZ, FXR1, FXYD7,
FYCO1, FYRD1, FZD1, FZD3, G0S2, G3BP1, G3BP2, G6PC1, G6PD, GAB1, GABPA, GABPB1, GABRE, GADD45G, GAPDH, GAR1, GAS1, GATD3, GBE1, GBF1, GCHFR, GCKR, GDAP2, GDF15, GEMIN5,
GFER, GFM1, GGCX, GHITM, GIN1, GINS2, GINS3, GIPC2, GJA4, GJB1, GLA, GLIS2, GLMN, GLT8D1, GLYAT, GMDS, GMPR2, GNAI3, GNB1L, GNG5, GNL3, GNMT, GNS, GOLGA2, GOLGA4,
GOLIM4, GOLT1B, GOPC, GOSR1, GOSR2, GOT1, GPANK1, GPATCH3, GPC6, GPHN, GPKOW, GPR137, GPR146, GPR160, GPR37, GPR39, GPR52, GPS2, GPT, GPX1, GPX2, GPX7, GRB7, GRHPR, GRIK3,
GRIN2D, GRK4, GRWD1, GSK3B, GSPT1, GSS, GSTA4, GSTCD, GSTM4, GSTO1, GSTZ1, GTF2B, GTF2E1, GTF2H1, GTF2H3, GTF2H4, GTF2I, GTF3C5, GTPBP1, GTPBP10, GTPBP3, GTPBP4, GUF1, GUSB, GYS2,
H1-10, H1-2, H1-5, H2AC12, H2AC19, H2AC7, H2BC3, H2BC7, H3-3A, H3C15, H4C6, H6PD, HAAO, HACL1, HADH, HADHA, HADHB, HAL, HAO1, HARS1, HARS2, HAX1, HBP1, HBQ1, HBS1L,
HDAC3, HDAC4, HDAC6, HDAC8, HDLBP, HEATR3, HELQ, HEMK2, HEXA, HEXIM1, HEXIM2, HEY1, HGD, HHEX, HHLA2, HIF1A, HIF1AN, HIKESHI, HINT2, HIRIP3, HKDC1, HLA-F, HLF, HMGB1, HMGB2,
HMGB3, HMGN4, HMOX2, HNF1A, HNF1B, HNMT, HNRNPA0, HNRNPA1, HNRNPA2B1, HNRNPA3, HNRNPAB, HNRNPC, HNRNPD, HNRNPDL, HNRNPH1, HNRNPK, HNRNPL, HNRNPLL, HNRNPM, HNRNPR, HNRNPU, HOOK3, HOXA1, HOXC8, HPF1,
HPN, HPS5, HPS6, HPX, HS2ST1, HSD11B1, HSD17B10, HSD17B2, HSD17B4, HSD17B7, HSDL2, HSP90B1, HSPA13, HSPA4L, HSPA5, HSPA8, HSPA9, HSPE1, HSPH1, HTRA2, HTT, HUNK, HYAL3, IARS1, IER5,
IFI27L2, IFITM2, IFNAR1, IFNGR1, IFRD1, IFRD2, IFT122, IFT56, IFT88, IGBP1, IGF1, IGF2BP1, IGF2BP2, IGF2BP3, IGFBP1, IGSF8, IK, IL11RA, IL15, IL1RAP, IL22RA1, IL2RB, IL6ST, ILF2, ILF3,
IMMT, IMP3, IMPDH2, INCENP, ING3, ING4, INHBC, INHBE, INO80B, INTS13, INTS4, INTS7, INTS9, INVS, IPO13, IPO8, IPPK, IRF6, IRS4, ISOC1, ISOC2, ITGA6, ITGA9, ITGAL, ITGB3BP,
ITIH3, ITIH4, ITPR2, ITPRID2, IVNS1ABP, JKAMP, JRKL, JTB, JUN, JUNB, KARS1, KAT7, KATNBL1, KBTBD4, KBTBD7, KCNC3, KCNJ12, KCNN2, KCNQ5, KCTD10, KDM5C, KDM8, KGD4, KHDC4, KHDRBS1,
KHSRP, KIF15, KIF1B, KIF20A, KIF22, KIF3B, KIF9, KLC4, KLF15, KLHDC2, KLHDC3, KLHL18, KLHL20, KLHL28, KLHL6, KLRF1, KNG1, KNL1, KPNA2, KPNB1, KPTN, KRR1, KRT10, L2HGDH, LAD1,
LAMTOR2, LAMTOR5, LAPTM4A, LAPTM4B, LARP1, LARP4, LARS1, LARS2, LAS1L, LATS1, LBP, LCMT1, LCMT2, LCN2, LDAH, LDB1, LEPR, LETMD1, LGALS1, LGMN, LHX6, LIMK2, LIMS1, LIN7C, LINS1,
LIPT1, LMAN2L, LNPEP, LONP1, LPCAT3, LPGAT1, LRIG2, LRP5, LRPPRC, LRRC40, LRRC47, LRRC59, LRRC8C, LRRN1, LRRTM2, LRSAM1, LSG1, LSM1, LSM14A, LSM2, LSM3, LSM4, LSM5, LSM6, LSM7,
LSR, LTA4H, LTB4R2, LUC7L, LUC7L2, LUC7L3, LYPLA2, LYRM4, LZTFL1, LZTR1, MADCAM1, MAF, MAGOH, MAIP1, MAL2, MANBA, MAOA, MAP2K5, MAP3K11, MAP3K3, MAP3K4, MAP3K7, MAP4, MAP4K4, MAP7,
MAPK1, MAPK11, MAPK14, MAPK3, MAPK7, MAPK8IP2, MAPK8IP3, MARCKS, MARS1, MAT1A, MAT2A, MATR3, MBD4, MCCC1, MCEE, MCM3, MCM5, MCM8, MDFI, MDH1, MDH2, MDM2, ME2, MEA1, MECR,
MED1, MED10, MED14, MED15, MED16, MED17, MED18, MED20, MED21, MED23, MED24, MED7, MEF2B, MEN1, MEPCE, METAP2, METTL1, METTL13, METTL17, METTL18, METTL26, METTL2B, METTL3, MFAP1, MFSD1,
MGAT4B, MGME1, MGST1, MGST2, MGST3, MICU1, MID1, MID1IP1, MIPEP, MIS12, MIS18BP1, MKRN1, MLH1, MLN, MMUT, MN1, MNAT1, MOCOS, MOCS3, MOGS, MON1B, MOV10, MPHOSPH10, MPP1, MPPE1,
MPZL2, MRE11, MREG, MRM1, MRM3, MRO, MRPL11, MRPL15, MRPL18, MRPL19, MRPL2, MRPL22, MRPL24, MRPL27, MRPL3, MRPL30, MRPL32, MRPL33, MRPL34, MRPL37, MRPL4, MRPL43, MRPL44, MRPL46, MRPL48,
MRPL49, MRPL51, MRPL53, MRPS11, MRPS12, MRPS14, MRPS15, MRPS16, MRPS18B, MRPS18C, MRPS21, MRPS23, MRPS27, MRPS28, MRPS30, MRPS35, MRPS7, MRS2, MRTO4, MSMB, MSMO1, MSRB1, MSRB2, MST1, MT1H,
MT1X, MT2A, MTDH, MTF1, MTF2, MTHFD1, MTHFR, MTHFS, MTMR2, MTMR4, MTR, MTREX, MTRF1, MTRF1L, MTTP, MUTYH, MXI1, MYBBP1A, MYCBP, MYCBPAP, MYL6, MYL6B, MYO19, MYO1A, N4BP2L2,
NAA10, NAA15, NAA35, NAA38, NAA50, NAGA, NAGK, NALF2, NAMPT, NAPA, NARS1, NARS2, NAT10, NAT8, NBAS, NBPF3, NBR1, NCALD, NCAPD2, NCAPG, NCAPH2, NCBP1, NCBP2, NCK1, NCOA1,
NCOA2, NCOA3, NCOA4, NCOA5, NCOA6, NCOR1, NCOR2, NDC1, NDC80, NDFIP1, NDRG1, NDUFA1, NDUFA3, NDUFA5, NDUFA6, NDUFA7, NDUFAF5, NDUFB1, NDUFB3, NDUFB5, NDUFS1, NDUFS3, NDUFS4, NDUFV1, NECAP1,
NEDD8, NEK2, NEK4, NEK7, NELFA, NELFB, NELFCD, NELFE, NEURL2, NFATC2, NFE2L1, NFE2L3, NFKBIB, NFKBIL1, NFYA, NIP7, NKIRAS1, NKTR, NLN, NME1, NME2, NME7, NMT1, NOC3L, NOC4L,
NOD2, NOL7, NOLC1, NONO, NOP16, NOP53, NOP56, NOP9, NOSIP, NPAS2, NPAT, NPC1, NPPA, NPRL2, NPTN, NR0B2, NR1D1, NR1H3, NR1I2, NR1I3, NR2C2, NR2F1, NR3C1, NR5A2, NRAS,
NRBF2, NRCAM, NRDC, NRIP1, NSA2, NSF, NSL1, NSUN2, NT5C3A, NTHL1, NTN4, NUAK1, NUAK2, NUCB1, NUCLEOLIN, NUDCD3, NUDT11, NUDT2, NUDT21, NUDT5, NUDT6, NUF2, NUFIP1, NUP107, NUP35,
NUP54, NUP62, NUP62CL, NUP98, NUTF2, NVL, NXF1, NXT2, OAS1, OAS3, OAZ2, ODAD4, OGA, OGFOD1, OGFOD2, OGFR, OPA1, OPA3, ORC1, ORC3, ORM1, ORM2, ORMDL2, OSBP, OSBPL11,
OSCAR, OSER1, OSGEP, OSMR, OTC, OTUD6B, OTUD7B, OXNAD1, P2RY14, P2RY2, P4HB, PAAF1, PABIR1, PABPC1, PABPC4, PABPN1, PAF1, PAFAH2, PAGR1, PAK1IP1, PAK4, PALMD, PAN2, PANK1, PANX2,
PAPOLA, PAQR5, PARD3B, PARP3, PARP4, PARP9, PARVB, PATJ, PAWR, PAX1, PAX8, PBXIP1, PCBD1, PCBP1, PCBP2, PCDH20, PCGF2, PCK1, PCK2, PCMT1, PCNP, PCSK6, PCYT1A, PDCD10, PDCD4,
PDE11A, PDE4DIP, PDE6D, PDE9A, PDGFD, PDIA5, PDK2, PDK4, PDLIM5, PDSS1, PDSS2, PDXP, PDZK1, PECR, PEG10, PEG3, PELO, PEMT, PEPD, PERP, PES1, PEX11B, PEX12, PEX13, PEX16,
PEX26, PEX3, PEX6, PFDN5, PFDN6, PFKFB4, PGAP1, PGCKA1, PGD, PGM1, PGM3, PHB1, PHB2, PHF5A, PHKB, PHLDA1, PHPT1, PHTF1, PI4KB, PICK1, PIF1, PIGN, PIGP, PIGS, PIGT,
PIH1D1, PIK3C3, PIK3R3, PINK1, PIP4K2A, PIP5K1A, PIPOX, PIR, PITPNB, PJA2, PKM, PKN2, PLA2G12B, PLA2G2D, PLA2G4B, PLAA, PLAGL2, PLD2, PLEKHA8, PLGLB1, PLK1, PLK2, PLOD1, PLSCR1, PMEL,
PMS1, PMS2, PNKP, PNLIPRP1, PNMA1, PNO1, PNPLA6, PNPO, PNRC1, PNRC2, POC1A, PODXL, POGLUT2, POLB, POLD4, POLE3, POLL, POLR1B, POLR1C, POLR1G, POLR1H, POLR2A, POLR2B, POLR2C, POLR2E,
POLR2K, POLR3A, POLR3C, POLR3D, POLR3E, POLR3F, POLR3G, POLRMT, POM121, PON1, POP1, POP4, POP5, POU5F1, PPARGC1A, PPARGC1B, PPCS, PPFIBP1, PPIL1, PPIL2, PPIP5K2, PPM1D, PPME1, PPP1CA, PPP1R10,
PPP1R11, PPP1R12B, PPP1R3B, PPP1R3C, PPP1R3D, PPP2CA, PPP2R3C, PPP2R5B, PPP4R1, PPP4R3A, PPP5C, PPP6C, PQBP1, PRAF2, PRCC, PRCP, PRDM5, PRDX5, PRELID2, PRELID3B, PRICKLE4, PRKAA1, PRKAA2, PRKAB1, PRKAB2,
PRKCE, PRKCI, PRKDC, PRLR, PRMT1, PRMT5, PRMT7, PRORP, PROX1, PROZ, PRP4K, PRPF18, PRPF19, PRPF31, PRPF38B, PRPF4, PRPF6, PRPF8, PRPS1, PRR11, PRR14, PRR3, PRRC2A, PRRG2, PSAT1,
PSENEN, PSMA1, PSMA2, PSMA3, PSMA5, PSMB1, PSMB5, PSMB7, PSMC4, PSMD1, PSMD10, PSMD4, PSMD7, PSMD8, PSME3, PSPC1, PSRC1, PTBP1, PTGES3, PTK2, PTK7, PTPN11, PTPN13, PTPN18, PTPN4,
PTPRE, PTPRG, PTRH2, PUF60, PURG, PUS1, PUS3, PUS7, PWP1, PYGL, PYROXD1, QARS, QNG1, QPCTL, QRSL1, QTRT2, R3HDM1, RAB10, RAB11A, RAB18, RAB1B, RAB2A, RAB30, RAB33B, RAB3C,
RAB4B, RAB7A, RABAC1, RABEPK, RABGEF1, RACK1, RAD17, RAD23B, RAD50, RAD51, RAI2, RAMAC, RANGAP1, RAP1GAP, RAP2C, RAPGEF6, RARS1, RASA1, RASL12, RASSF1, RASSF5, RB1, RBAK, RBBP4, RBKS,
RBL1, RBL2, RBM10, RBM12, RBM14, RBM15, RBM18, RBM19, RBM23, RBM28, RBM3, RBM39, RBM41, RBM42, RBM48, RBM6, RBM7, RBMX, RBP5, RCC1, RDH11, RDH5, RECQL, RECQL5, REG1A,
REG1B, REPIN1, REXO2, REXO4, RFC1, RFC3, RFC5, RFPL2, RGL1, RGP1, RIGI, RIOK1, RIOK2, RIOK3, RIOX2, RMI1, RMND1, RNASE2, RNASE3, RNASE4, RNF113A, RNF31, RNF4, RNF40, RNF44,
RNF5, RNGTT, RNMT, RNPEPL1, RO60, ROCK1, RORC, RPA2, RPAIN, RPAP3, RPL10, RPL12, RPL17, RPL18, RPL18A, RPL22, RPL23, RPL23A, RPL24, RPL26, RPL27, RPL27A, RPL3, RPL31, RPL32,
RPL35, RPL37, RPL37A, RPL38, RPL41, RPL5, RPL7, RPL8, RPLP1, RPN1, RPP30, RPP38, RPRD1B, RPS10, RPS11, RPS12, RPS13, RPS14, RPS15A, RPS16, RPS17, RPS18, RPS19, RPS2, RPS20,
RPS21, RPS23, RPS24, RPS25, RPS26, RPS27A, RPS28, RPS29, RPS3, RPS3A, RPS4X, RPS4Y1, RPS5, RPS6, RPS6KA5, RPS6KB1, RPS6KC1, RPS7, RPS8, RPS9, RRAGA, RRM1, RRP12, RRP8, RRP9,
RSBN1, RSL1D1, RSL24D1, RSPH3, RSPH6A, RSU1, RTCA, RTCB, RTF2, RTN4IP1, RTP3, RTRAF, RUFY2, RUVBL1, RUVBL2, RWDD1, RXRB, S100A9, SAA1, SAA2, SAMHD1, SAMM50, SAP18, SAP30BP, SAP30L,
SARS2, SART1, SART3, SAT2, SCAF4, SCAF8, SCAND1, SCD, SCFD1, SCML1, SCNM1, SCYL3, SDC1, SDF2, SDHAF3, SDHC, SDR39U1, SEC11A, SEC11C, SEC22B, SEC23A, SEC23IP, SEC24D, SEC31A, SEC61B,
SECISBP2, SEL1L, SEM1, SEMA3C, SEMA6C, SEMA7A, SENP1, SEPSECS, SEPTIN7, SERBP1, SERPINA1, SERPINA10, SERPINA4, SERPINA5, SERPINA6, SERPINB3, SERPINB8, SERPINC1, SERPIND1, SERPINE1, SERPING1, SERPINI1, SERTAD3, SESN2, SETD4,
SETDB1, SETDB2, SF3A1, SF3A3, SF3B1, SF3B2, SF3B3, SF3B4, SF3B5, SFPQ, SFSWAP, SGCE, SGK1, SGK2, SGPL1, SH2D3C, SH3BGRL2, SHFL, SHH, SHISA5, SIRT1, SIRT2, SIX2, SKI, SKIC3,
SKP2, SLC10A1, SLC16A6, SLC17A2, SLC17A5, SLC19A3, SLC22A3, SLC22A7, SLC25A13, SLC25A18, SLC25A19, SLC25A32, SLC25A40, SLC25A5, SLC25A51, SLC26A1, SLC2A8, SLC30A7, SLC30A9, SLC31A1, SLC33A1, SLC35A1, SLC35A2, SLC35A3, SLC35A5,
SLC35B1, SLC35B4, SLC35D1, SLC35E3, SLC37A4, SLC38A1, SLC38A10, SLC38A4, SLC39A1, SLC39A6, SLC39A7, SLC39A9, SLC43A1, SLC44A1, SLC67A1-AS, SLC7A2, SLC7A6OS, SLC7A9, SLIRP, SLPI, SMAD2, SMAD3, SMAD4, SMAGP, SMARCA5,
SMARCC1, SMARCE1, SMC1A, SMC2, SMC3, SMC4, SMDT1, SMG9, SMIM12, SMIM7, SMPD1, SMPD2, SMU1, SMURF2, SNAI2, SNAP23, SNAPC1, SNCG, SND1, SNRNP200, SNRNP70, SNRPA, SNRPA1, SNRPB2, SNRPC,
SNRPD1, SNRPD2, SNRPD3, SNRPE, SNRPF, SNW1, SNX1, SNX11, SNX17, SNX22, SNX3, SNX5, SOD1, SON, SORCS3, SOX10, SOX17, SOX9, SP1, SP2, SPAST, SPATA2, SPATA6, SPATC1L, SPATS2L,
SPCS2, SPCS3, SPEF1, SPOCK1, SPP2, SPRING1, SPRTN, SPTSSA, SQOR, SRC, SREBF1, SREBF2, SREK1, SRP14, SRP19, SRP54, SRP68, SRP9, SRPRA, SRPRB, SRRT, SRSF1, SRSF11, SRSF2, SRSF3,
SRSF4, SRSF5, SRSF6, SRSF7, SRSF9, SSB, SSBP1, SSR2, SSR3, SSTR1, SSTR4, SSU72, ST13, STAM, STAM2, STAMBP, STARD10, STARD7, STAT1, STAU2, STIM1, STK16, STK24, STOM, STOML1,
STOML2, STRAP, STT3A, STX17, STX18, STYXL1, SUB1, SUCLA2, SUCLG1, SUGT1, SULT1A1, SULT1C2, SULT2A1, SUMO1, SUMO2, SUOX, SUPT16H, SUPT3H, SUPT5H, SUPT7L, SUPV3L1, SUSD4, SYF2, SYMPK, SYN3,
SYNCRIP, SYNJ2BP, SYTL4, TACO1, TADA1, TADA2A, TADA3, TAF11, TAF15, TAF6, TAF9, TAGLN2, TAOK3, TAPBPL, TARBP2, TARDBP, TARS1, TARS2, TASP1, TAT, TAX1BP1, TBC1D10A, TBC1D15, TBC1D16, TBC1D17,
TBC1D23, TBCB, TBCK, TBP, TCEAL3, TCERG1, TCF12, TCF19, TCF21, TCF7L2, TCIM, TCIRG1, TCOF1, TCP1, TDP2, TDRD3, TDRKH, TEAD3, TEF, TEFM, TENT4A, TENT5A, TENT5C, TERF2IP, TESK2,
TEX10, TF, TFAM, TFAP4, TFB1M, TFB2M, TFIP11, TFPI, TFPT, TGS1, THAP1, THAP2, THEM4, THG1L, THOC3, THOC6, THPO, THRAP3, THUMPD1, THYN1, TIA1, TIAL1, TIGD6, TIMM10B, TIMM17A,
TIMM17B, TIMM21, TIMM9, TIMMDC1, TJP1, TJP2, TLE3, TLN1, TM4SF4, TM9SF1, TM9SF2, TM9SF4, TMA16, TMA7, TMBIM6, TMED10, TMEM101, TMEM115, TMEM123, TMEM126B, TMEM128, TMEM140, TMEM161A, TMEM176A, TMEM176B,
TMEM187, TMEM208, TMEM209, TMEM214, TMEM216, TMEM230, TMEM245, TMEM258, TMEM33, TMEM43, TMEM53, TMEM59, TMEM63A, TMEM79, TMEM87A, TMEM87B, TMF1, TMOD2, TMPRSS11E, TMSB10, TMT1A, TMTC4, TMUB2, TMX2, TNFAIP1,
TNFRSF11B, TNFSF13, TNPO3, TNS1, TOE1, TOM1, TOMM22, TOMM40L, TOMM7, TOMM70, TOP1, TOX4, TP53, TP53RK, TP53TG5, TPCN1, TPP2, TPRKB, TPX2, TRAF5, TRAF6, TRAIP, TRAM2, TRAPPC13, TRAPPC3,
TRAPPC4, TRAPPC6A, TRAPPC8, TRIM15, TRIM23, TRIM24, TRIM25, TRIM26, TRIM28, TRIM31, TRIM34, TRIM4, TRIM41, TRIM45, TRIM55, TRIP11, TRMT112, TRMT13, TRMT1L, TRMT2A, TRMT6, TRMT61A, TRMT61B, TRPC4AP, TRPC5,
TRPM3, TRPS1, TRUB2, TSEN34, TSG101, TSLIG2, TSLIG3A, TSLIG3B, TSN, TSNAX, TSNAXIP1, TSPAN12, TSPAN14, TSR1, TSSK6, TTC19, TTC22, TTC31, TTC38, TTI2, TUBA1C, TUBB, TUBB3, TUBB4A, TUBD1,
TUBE1, TUFT1, TUT1, TXNDC12, TXNDC9, TXNIP, TXNL1, TXNL4B, TXNRD1, TYMS, TYW2, U2AF1, U2AF2, U2SURP, UBA5, UBAP2L, UBE2B, UBE2D3, UBE2I, UBE2M, UBE2N, UBE2V1, UBE2W, UBL7, UBP1,
UBQLN1, UBQLN2, UCHL3, UCHL5, UCKL1, UFM1, UGDH, UGT2A3, UGT2B11, UGT2B15, UHRF1, ULBP3, UMPS, UPB1, UPF1, UPF3B, UQCR10, UQCRC2, UQCRH, UQCRQ, UROD, UROS, USE1, USF1, USO1,
USP1, USP10, USP15, USP2, USP30, USP36, USP39, USP46, USP5, USP7, USPL1, UTP11, UTP14C, UTP18, UTP23, UTP3, UXT, VAMP1, VAMP5, VARS2, VDAC1, VDAC2, VDR, VEGFC, VEGFD,
VEZT, VIPAS39, VKORC1, VMA22, VMP1, VN1R1, VPS26C, VPS29, VPS33A, VPS45, VPS4B, VPS51, VPS52, VRK3, VTN, WARS2, WASF3, WASHC3, WASHC5, WASL, WBP4, WDCP, WDFY2, WDR12, WDR13,
WDR19, WDR46, WDR77, WDR87, WHR1, WRNIP1, WTAP, XDH, XPA, XPC, XPNPEP3, XPO1, XPR1, XRCC4, XRCC5, XRCC6, XRN2, XTBD1, YARS2, YBX1, YIF1A, YIPF3, YIPF5, YJU2, YKT6,
YPEL3, YWHAB, ZAN, ZBED3, ZBTB11, ZBTB37, ZBTB45, ZC2HC1C, ZC3H10, ZC3H15, ZC3H4, ZC3HAV1, ZCCHC4, ZCCHC8, ZCCHC9, ZDHHC6, ZFP37, ZFYVE19, ZKSCAN5, ZKSCAN8, ZMAT5, ZMYM5, ZNF133, ZNF134, ZNF142,
ZNF146, ZNF155, ZNF175, ZNF189, ZNF207, ZNF214, ZNF22, ZNF221, ZNF222, ZNF224, ZNF225, ZNF226, ZNF230, ZNF235, ZNF264, ZNF277, ZNF281, ZNF300, ZNF302, ZNF304, ZNF317, ZNF318, ZNF324, ZNF331, ZNF345,
ZNF350, ZNF410, ZNF44, ZNF443, ZNF451, ZNF502, ZNF557, ZNF576, ZNF577, ZNF581, ZNF586, ZNF589, ZNF614, ZNF644, ZNF655, ZNF701, ZNF71, ZNF747, ZNF764, ZNF787, ZNHIT1, ZNHIT3, ZNHIT6, ZNRD2, ZRANB2,
ZSCAN16, ZSCAN18, ZSCAN2, ZSCAN5A, ZSCAN9, ZSWIM3
